GO term: presynaptic endosome
Species: Mus musculus
Database: Gene Ontology annotations
Description: An endosome present in the presynapse that fuses with endocytic vesicles arising in the presynaptic endocytic zone. This organelle is believed to be involved in regeneration of synaptic vesicles.
Identifier: GO:0098830
Parent terms: is a endosome; part of presynapse
Child terms with annotated genes: presynaptic endosome membrane (2)
Aspect: cellular component
Evidence codes: IBA biological aspect of ancestor; IDA direct assay; IEA electronic annotation; IEP expression pattern; IMP mutant phenotype; ISO sequence orthology

Genes annotated directly (10):
- Pik3c3 (phosphatidylinositol 3-kinase catalytic subunit type 3): is active in, IDA (part of glutamatergic synapse; part of hippocampal formation) PMID:35318705; IDA (part of GABA-ergic synapse; part of hippocampal formation) PMID:35318705; IMP (part of glutamatergic synapse; part of hippocampal formation) PMID:35318705; IMP (part of GABA-ergic synapse; part of hippocampal formation) PMID:35318705
- Rab7 (RAB7, member RAS oncogene family): is active in, ISO
- Rab5a (RAB5A, member RAS oncogene family): is active in, ISO
- Rab11a (RAB11A, member RAS oncogene family): is active in, ISO; IEA
- Ap3d1 (adaptor-related protein complex 3, delta 1 subunit): is active in, IDA (part of neocortex) PMID:19144828; IBA
- Snx4 (sorting nexin 4): is active in, IDA (part of hippocampal formation) PMID:33106523; IEP (part of hippocampal formation) PMID:33106523; IMP (part of hippocampal formation) PMID:33106523
- Eea1 (early endosome antigen 1): is active in, ISO; IEA
- Rabgef1 (RAB guanine nucleotide exchange factor (GEF) 1): is active in, ISO; IEA
- Ctsd (cathepsin D): is active in, ISO
- Vac14 (Vac14 homolog (S. cerevisiae)): is active in, IDA (part of hippocampal formation) PMID:22842785; IMP (part of hippocampal formation) PMID:22842785

Further genes annotated to more specific terms (2):
Vamp4, Vti1b
